Set: SERPINB7
Species: Homo sapiens
Database: Enrichr library BioPlex 2017
Set type: proteins that physically interact with the named protein or belong to its complex
Resource: http://bioplex.hms.harvard.edu/

Genes (11):
CDK15, CFAP298, DDX19B, FTH1, GDF5, KIR3DS1, MCL1, NONO, PI4KA, PLK2, TBC1D22B
